Organism: Candida albicans SC5314
Source: Gene Ontology annotations
Aspect: molecular function
Evidence codes: IEA electronic annotation

Genes annotated directly (1):
- CAALFM_C111250WA (microtubule-binding protein): enables, IEA

GO term: microtubule lateral binding
Binding to the side of a microtubule.
Identifier: GO:0099609
Parent terms: is a microtubule binding
